Organism: Homo sapiens
Source: miEAA, miRTarBase mature

microRNAs (1):
hsa-miR-26b-5p

microRNA set: ZFY
